Organism: Mus musculus
Source: MouseCyc, ConsensusPathDB

Genes (2):
Fasn, Oxsm

Pathway: fatty acid biosynthesis initiation II
